Disease: Stomach Neoplasms
Species: Homo sapiens
Database: Rat Genome Database disease ontology annotations
Description: Tumors or cancer of the STOMACH.
Identifier: DOID:9000217
Synonyms: gastric neoplasm; gastric neoplasms; neoplasm of stomach; stomach neoplasm
Parent terms: is a stomach disease; is a Gastrointestinal Neoplasms
Child terms with annotated genes: stomach cancer (6588); Gastric Polyposis (4); Gastro-Enteropancreatic Neuroendocrine Tumor (19); Carney Triad (3)
Further genes annotated only to more specific terms: 6453
Evidence codes: EXP inferred from experiment; IAGP association of genotype and phenotype; ISO sequence orthology

Genes annotated directly (316):
- HOTAIR: EXP from CTD PMID:26384301
- ZNF160: EXP from CTD PMID:19424620
- APC: EXP from CTD; IAGP from ClinVar PMID:10083733; IAGP from ClinVar PMID:11257105; 3 more
- DES (desmin): EXP from CTD PMID:19424620
- HOXA2: EXP from CTD PMID:17786296
- RARRES1 (retinoic acid receptor responder 1): EXP from CTD PMID:16134180
- KRT20: EXP from CTD PMID:15378696
- RASAL2: EXP from CTD PMID:34826200
- CST1 (cystatin SN): EXP from CTD PMID:19463800
- PPIA: EXP from CTD PMID:19424620
- CTSC: EXP from CTD PMID:21364753
- SOD2: EXP from CTD PMID:10853026
- MTSS1: EXP from CTD PMID:16367923
- HSPA8: EXP from CTD PMID:15378696
- HNRNPL: EXP from CTD PMID:21364753
- SNX5: EXP from CTD PMID:21364753
- PRKCB: EXP from CTD PMID:17003101
- IL32: EXP from CTD PMID:25279216
- BAP1 (BRCA1 associated deubiquitinase 1): EXP from CTD PMID:25231345
- PYCARD: EXP from CTD PMID:16367923
- RBP1 (retinol binding protein 1): EXP from CTD PMID:16134180
- CASP10 (caspase 10): EXP from CTD; IAGP from ClinVar PMID:25741868
- PDHA1: EXP from CTD PMID:21364753
- POLR1H: EXP from CTD PMID:16609701
- RPS19: EXP from CTD PMID:21364753
- PIK3CA: EXP from CTD PMID:22484628; IAGP from ClinVar PMID:17376864; IAGP from ClinVar PMID:25741868
- TPM3: EXP from CTD PMID:15378696
- WWOX: EXP from CTD PMID:17575124
- CCT7: EXP from CTD PMID:21364753
- CHD4: EXP from CTD PMID:35362730
- IDH3B: EXP from CTD PMID:21364753
- TXNIP: EXP from CTD PMID:35246762
- HIKESHI: EXP from CTD PMID:21364753
- MIA: EXP from CTD PMID:16367923
- CXCL8: EXP from CTD PMID:15492468
- PGAM1: EXP from CTD PMID:15378696
- DLC1: EXP from CTD PMID:26401016
- ATM: EXP from CTD PMID:26098866; IAGP from ClinVar PMID:11606401
- AFP: EXP from CTD PMID:23382965
- MARK1: EXP from CTD PMID:16367923
- CEBPB (CCAAT enhancer binding protein beta): EXP from CTD PMID:34973135
- WDR46: EXP from CTD PMID:21364753
- BID: EXP from CTD PMID:15095271
- PLPP1: EXP from CTD PMID:21364753
- BOP1: EXP from CTD PMID:21364753
- MIR301B: EXP from CTD PMID:35246762
- CAV1: EXP from CTD PMID:16367923
- BLVRB: EXP from CTD PMID:19424620
- CKB: EXP from CTD PMID:15378696
- RELA: EXP from CTD PMID:34973135
- CTNNA2: EXP from CTD PMID:24816253
- GSTP1 (glutathione S-transferase pi 1): EXP from CTD PMID:21133646
- DCBLD2: EXP from CTD PMID:18314483
- GKN1: EXP from CTD PMID:15378696
- ZNF593: EXP from CTD PMID:21364753
- SERPINB2: EXP from CTD PMID:16367923
- CDH2: EXP from CTD PMID:16367923
- MYC: EXP from CTD PMID:17171786
- M6PR: EXP from CTD PMID:21364753
- GMPR2: EXP from CTD PMID:15378696
- TFAP2C: EXP from CTD PMID:16367923
- SOX9: EXP from CTD PMID:36914835
- RPS26: EXP from CTD PMID:21364753
- FCGBP: EXP from CTD PMID:16367923
- KLK10 (kallikrein related peptidase 10): EXP from CTD PMID:17182177
- EEF1A2: EXP from CTD PMID:16367923
- MX1: EXP from CTD PMID:16367923
- PLAU: EXP from CTD PMID:16367923
- HRAS (HRas proto-oncogene, GTPase): EXP from CTD PMID:11397402
- BNIP3: EXP from CTD PMID:16367923
- PHB1 (prohibitin 1): EXP from CTD PMID:15378696
- LINC01091: EXP from CTD PMID:35674868
- MSX1: EXP from CTD PMID:16367923
- FAM168A: EXP from CTD PMID:21364753
- IGFBP7: EXP from CTD PMID:16367923
- RHOA (ras homolog family member A): EXP from CTD PMID:15448013
- RGS2: EXP from CTD PMID:16367923
- IL1B: EXP from CTD PMID:15492468
- POLR3K: EXP from CTD PMID:21364753
- CDKN2A: EXP from CTD PMID:16367923
- MUC1: EXP from CTD PMID:26098866
- FST: EXP from CTD PMID:16367923
- MMP7: EXP from CTD PMID:25847246
- BMP7: EXP from CTD PMID:16367923
- SELENBP1: EXP from CTD PMID:15378696
- GATAD2A: EXP from CTD PMID:35362730
- RXRB: EXP from CTD PMID:21364753
- ECM1: EXP from CTD PMID:31472228
- RANBP10: EXP from CTD PMID:21364753
- HDAC3: EXP from CTD PMID:34973135
- BIRC5 (baculoviral IAP repeat containing 5): EXP from CTD PMID:15993841
- PPIC: EXP from CTD PMID:16367923
- UMPS: EXP from CTD PMID:16912530
- CDX2: EXP from CTD PMID:35674868
- NDUFV1: EXP from CTD PMID:21364753
- MSLN: EXP from CTD PMID:22644300
- ALDOB: EXP from CTD PMID:19424620
- APOA1: EXP from CTD PMID:15378696
- PTPRG: EXP from CTD PMID:17963294
- PIGR: EXP from CTD PMID:36914835
- RNF43: EXP from CTD PMID:24816253
- TRIM49C: EXP from CTD PMID:36914835
- HSPD1: EXP from CTD PMID:15378696
- MUTYH (mutY DNA glycosylase): EXP from CTD; IAGP from ClinVar PMID:17207658
- TAF15: EXP from CTD PMID:21364753
- CDKN2D: EXP from CTD PMID:16367923
- BDNF: EXP from CTD PMID:16367923
- GREM1: EXP from CTD PMID:16367923
- PA2G4: EXP from CTD PMID:21364753
- BIRC2: EXP from CTD PMID:14647439
- ADRB2 (adrenoceptor beta 2): EXP from CTD PMID:17003101
- MDM2: EXP from CTD PMID:31945315
- ALOX5 (arachidonate 5-lipoxygenase): EXP from CTD PMID:20061081
- CD44: EXP from CTD PMID:21471434
- DPAGT1: EXP from CTD PMID:21364753
- SUCLG1: EXP from CTD PMID:21364753
- CNPY2: EXP from CTD PMID:21364753
- EEF1A1: EXP from CTD PMID:19424620
- TNFRSF9: EXP from CTD PMID:25279216
- RPL13 (ribosomal protein L13): EXP from CTD PMID:21364753
- ARFGAP2: EXP from CTD PMID:21364753
- SPP1: ISO PMID:15735673
- MET: EXP from CTD PMID:22042947
- FHIT (fragile histidine triad diadenosine triphosphatase): EXP from CTD PMID:12958204
- PRR5-ARHGAP8: EXP from CTD PMID:25279216
- F2R: EXP from CTD PMID:16367923
- DPYD: EXP from CTD PMID:15837757
- COPS7A: EXP from CTD PMID:21364753
- HTR1A: EXP from CTD PMID:21447133
- RPL15: EXP from CTD PMID:21364753
- ULBP2 (UL16 binding protein 2): EXP from CTD PMID:16367923
- PLAGL1 (PLAG1 like zinc finger 1): EXP from CTD PMID:16367923
- AREG: EXP from CTD PMID:15723263
- TP53: EXP from CTD PMID:22484628; ISO PMID:16778087
- SPTBN1: ISO PMID:16650383
- LRRC3B: EXP from CTD PMID:18757430
- PRKAA1: EXP from CTD PMID:26098866
- RBP4: EXP from CTD PMID:16367923
- FBP1 (fructose-bisphosphatase 1): EXP from CTD PMID:22039417
- ARID1A: EXP from CTD PMID:22037554
- APEX1: EXP from CTD PMID:21364753
- BMP2: EXP from CTD PMID:16314833
- CCAT1: EXP from CTD PMID:26752646
- NT5E (5'-nucleotidase ecto): EXP from CTD PMID:16367923
- PUS1: EXP from CTD PMID:21364753
- CST7: EXP from CTD PMID:16367923
- ZNF177: EXP from CTD PMID:16367923
- ARHGAP5: EXP from CTD PMID:36914835
- NOS3: EXP from CTD PMID:16367923
- MLF1: EXP from CTD PMID:16367923
- ARL6IP5: EXP from CTD PMID:22452940
- ENO1: EXP from CTD PMID:15378696
- EPHX3: EXP from CTD PMID:16367923
- ANXA5: EXP from CTD PMID:16367923
- SNAI1: EXP from CTD PMID:16367923
- SNRPB: EXP from CTD PMID:21364753
- ALB: EXP from CTD PMID:19424620
- EXOSC5 (exosome component 5): EXP from CTD PMID:21364753
- CPSF1: EXP from CTD PMID:21364753
- HMOX1: EXP from CTD PMID:14647439
- ING1: EXP from CTD PMID:21364753
- TUBA1C: EXP from CTD PMID:19424620
- SPRR2A: EXP from CTD PMID:16367923
- EGFR: EXP from CTD PMID:15723263
- UBXN1 (UBX domain protein 1): EXP from CTD PMID:21364753
- ZNF667-AS1: EXP from CTD PMID:29707199
- TYMS: EXP from CTD PMID:15837757
- ALDH7A1: EXP from CTD PMID:21364753
- SLC1A2: EXP from CTD PMID:21471434
- TWIST1: EXP from CTD PMID:19806464
- PAX6: EXP from CTD PMID:16367923
- RPS6: EXP from CTD PMID:21364753
- PREP: EXP from CTD PMID:21364753
- MRPS18B (mitochondrial ribosomal protein S18B): EXP from CTD PMID:21364753
- TIMP3 (TIMP metallopeptidase inhibitor 3): EXP from CTD PMID:16367923
- FADS1: EXP from CTD PMID:16367923
- PRDX5: EXP from CTD PMID:19424620
- MRPL13: EXP from CTD PMID:21364753
- AGTR2: EXP from CTD PMID:18059164
- ALDH1A3: EXP from CTD PMID:16367923
- ABT1: EXP from CTD PMID:21364753
- IL6: EXP from CTD PMID:23593346
- BRCA2: IAGP from ClinVar PMID:11802209
- CTSL: EXP from CTD PMID:16367923
- RPS21: EXP from CTD PMID:21364753
- CDKN1A: EXP from CTD PMID:14647439; ISO PMID:23890812
- XRCC3: EXP from CTD PMID:21347786
- RPL18: EXP from CTD PMID:21364753
- THBD: EXP from CTD PMID:16367923
- ACTC1: EXP from CTD PMID:19424620
- CDK4: EXP from CTD PMID:21628965
- NOTCH2: EXP from CTD PMID:30670679
- SCRN1: EXP from CTD PMID:16367923
- FGG (fibrinogen gamma chain): EXP from CTD PMID:19424620
- XRCC1: EXP from CTD PMID:22452940
- AURKB: EXP from CTD PMID:15993841
- CHFR: EXP from CTD PMID:16367923
- KMT2C: EXP from CTD PMID:22484628
- SREBF2 (sterol regulatory element binding transcription factor 2): EXP from CTD PMID:21364753
- FSD1: EXP from CTD PMID:16367923
- CYP2A6: EXP from CTD PMID:12115524
- RARB (retinoic acid receptor beta): EXP from CTD PMID:16134180
- BCL2L1: EXP from CTD PMID:26401016
- ERBB2: EXP from CTD PMID:15640503
- DDB1: EXP from CTD PMID:21364753
- KISS1: EXP from CTD PMID:16367923
- AKR1C3: EXP from CTD PMID:19424620
- MRPS11: EXP from CTD PMID:21364753
- KMT2A: EXP from CTD PMID:22484628
- TGFA: EXP from CTD PMID:15723263
- WIF1: EXP from CTD PMID:16367923
- NPM1: EXP from CTD PMID:10619186
- SYMPK (symplekin scaffold protein): EXP from CTD PMID:21364753
- IGFBP3: EXP from CTD PMID:16367923
- CCND1: EXP from CTD PMID:21628965
- GRHL2-DT (GRHL2 divergent transcript): EXP from CTD PMID:33607219
- AHR: EXP from CTD PMID:12107286
- URM1: EXP from CTD PMID:21364753
- MAPK8: EXP from CTD PMID:18593901
- LGALS3: EXP from CTD PMID:21750908
- TNFSF9: EXP from CTD PMID:16367923
- MIR22HG: EXP from CTD PMID:30670679
- IL6R: EXP from CTD PMID:16367923
- TYMP: EXP from CTD PMID:18652704
- HBEGF: EXP from CTD PMID:15723263
- ITGA5: EXP from CTD PMID:17786296
- CASP8: EXP from CTD PMID:17450141
- PRPF19: EXP from CTD PMID:21364753
- GLI3: EXP from CTD PMID:24816253
- PRKAB1: EXP from CTD PMID:21364753
- CLN3: EXP from CTD PMID:21364753
- PRNP: EXP from CTD PMID:17387271
- KRAS (KRas proto-oncogene, GTPase): EXP from CTD PMID:10874023
- MAPK3: EXP from CTD PMID:17003101
- SMAD4: EXP from CTD PMID:21105199
- CDH1: EXP from CTD PMID:10072428; IAGP from ClinVar PMID:23435907
- XAF1: EXP from CTD PMID:17087954
- EBI3: EXP from CTD PMID:16367923
- FGFR2: EXP from CTD PMID:21173787; IAGP from ClinVar PMID:10394936; IAGP PMID:11325814; 3 more
- ADRB1: EXP from CTD PMID:17003101
- ECHS1: EXP from CTD PMID:19424620
- ATP6V0D2: EXP from CTD PMID:25279216
- IRF1: EXP from CTD
- NOP56: EXP from CTD PMID:21364753
- KRT8: EXP from CTD PMID:15378696
- NDUFS1: EXP from CTD PMID:21364753
- DNMT1: EXP from CTD PMID:17571247
- FKBP2: EXP from CTD PMID:21364753
- RORA: EXP from CTD PMID:16367923
- CA2: EXP from CTD PMID:15378696
- CLDN3: EXP from CTD PMID:16367923
- IRS2: EXP from CTD PMID:16367923
- MT2A (metallothionein 2A): EXP from CTD PMID:14503839
- ERCC2: EXP from CTD PMID:17009404
- ITGA8: EXP from CTD PMID:17786296
- REG4: EXP from CTD PMID:17237819
- PTGS2: EXP from CTD PMID:10404093
- RAD23A (RAD23 nucleotide excision repair protein A): EXP from CTD PMID:21364753
- STAT3: EXP from CTD PMID:23382965
- SERPINA1: EXP from CTD PMID:15378696
- PPARG: EXP from CTD PMID:15492468
- ACE: EXP from CTD PMID:18059164
- ERCC1: EXP from CTD PMID:21133646
- CHEK2: EXP from CTD PMID:21364753
- JUN: EXP from CTD PMID:17355264
- MYD88: ameliorates, ISO PMID:26888865
- HRH4: EXP from CTD PMID:22363581
- NAXD (NAD(P)HX dehydratase): EXP from CTD PMID:21364753
- RRP9: EXP from CTD PMID:21364753
- MAPK1 (mitogen-activated protein kinase 1): EXP from CTD PMID:17003101
- MMP10: EXP from CTD PMID:22285823
- FYN: EXP from CTD PMID:16367923
- KLF6 (KLF transcription factor 6): EXP from CTD
- TRAP1 (TNF receptor associated protein 1): EXP from CTD PMID:21364753
- FAT4: EXP from CTD PMID:22484628
- MBD3L2: EXP from CTD PMID:16367923
- REG1A: ISO from CTD PMID:15940630
- PSCA: EXP from CTD PMID:18488030
- ID4: EXP from CTD PMID:16367923
- PPP2R1A: EXP from CTD PMID:21364753
- GADD45A (growth arrest and DNA damage inducible alpha): EXP from CTD PMID:15837757
- PLCE1: EXP from CTD PMID:20729852
- CA1: EXP from CTD PMID:15378696
- RPS15: EXP from CTD PMID:21364753
- HNF1B: EXP from CTD PMID:39887605
- TBX3: EXP from CTD PMID:16367923
- NBAS: EXP from CTD PMID:21364753
- PTPRF: EXP from CTD PMID:21364753
- IL1RN: EXP from CTD
- ZNF559: EXP from CTD PMID:16367923
- GAST: EXP from CTD PMID:15492468
- FGD5: EXP from CTD PMID:34427968
- SPZ1: EXP from CTD PMID:16367923
- FILIP1 (filamin A interacting protein 1): EXP from CTD PMID:16367923
- HSPB1: EXP from CTD PMID:19424620
- CDKN1B: EXP from CTD PMID:15138205
- TMEM63A: EXP from CTD PMID:21364753
- ICAM2 (intercellular adhesion molecule 2): EXP from CTD PMID:16367923
- SLC16A3 (solute carrier family 16 member 3): EXP from CTD PMID:27224918
- SERPINE1: EXP from CTD PMID:16367923
- ACAD8: EXP from CTD PMID:21364753
- RUNX3: EXP from CTD PMID:16367923
- TNF: EXP from CTD PMID:15201584
- DNMT3B: EXP from CTD PMID:21458988
- CLCN3: EXP from CTD PMID:21364753
- SERBP1: EXP from CTD PMID:21364753
- NDUFA2 (NADH:ubiquinone oxidoreductase subunit A2): EXP from CTD PMID:21364753
- PTOV1: EXP from CTD PMID:21364753
- MTHFR: EXP from CTD PMID:18505952
- ZBTB20: EXP from CTD PMID:22037551
- PLIN2: EXP from CTD PMID:16367923
- PTPA: EXP from CTD PMID:21364753
- CD274: EXP from CTD PMID:16530813
- LINC00852: EXP from CTD PMID:35088190
- MUC6: EXP from CTD PMID:24816253
- KISS1R: EXP from CTD PMID:16367923
